PMC6547541-13059 2019 1713 MOESM2 ESM.xlsx-PageRank UP-Unnamed 47
Homo sapiens, Enrichr library Rummagene signatures

Study: PMC6547541
Set type: gene sets mined from supplementary tables of open-access papers
Resource: https://rummagene.com/

Labelled up (13):
SUSD4 TWIST1 TCF21 MLXIPL RPS6KA5 SRY NKX2-2 TRIM6 SRF TXN SSBP3 NPAS3 RORB
